Organism: Mus musculus
Source: Alliance of Genome Resources disease annotations
Evidence codes: IEA electronic annotation

Associated genes (1):
- Spata22 (spermatogenesis associated 22): implicated via orthology, IEA based on SPATA22 (Hsa)

Disease: spermatogenic failure 96
A spermatogenic failure characterized by male infertility due to nonobstructive azoospermia with reduced numbers of spermatocytes and no spermatids seen in testicular tissue, resulting from apparent arrest of spermatogenesis at the zygotene stage, that has material basis in homozygous mutation in the SPATA22 gene on chromosome 17p13.
Identifier: DOID:0070725
Synonyms: SPGF96
Parent terms: is a autosomal recessive disease; is a spermatogenic failure
